FOXN4 (forkhead box N4)
Homo sapiens, ChEA3 tissue library, innate immunity

Content: genes co-expressed with the factor in samples of this tissue

Co-expressed genes (300):
CCDC136, AFF2, MEIS1, PDK1, LMO1, UNC79, KBTBD11, STXBP5L, DKKL1, PPARGC1A, KLC4, NRXN3, CAB39L, IRX3, PRTG, HERC2, PHF3, MIB1, CLEC2A, GRIK3, TMEM163, GOLGA8N, RP11-578F21.10, CUL7, HOXC5,
ANKRD28, DYNC1I2, COX8C, RP11-12A20.6, TOP2B, GOLGA8R, STARD9, CCDC14, ZC3H6, ANKRD36, RP11-555K2.2, HOXA10, HOXC4, PLCG1, CLASP1, ZNF638, RP11-19P22.7, MCIDAS, TAF1, ADGRA2, PTPRN2, HOXA13, RP11-578F21.13, RP11-30B1.1, NKTR,
CREBZF, TSPAN18, TTBK2, NPTXR, DNALI1, CPS1, HOXC10, GOLGA8M, PPFIA3, NONO, AC055876.1, ANKRD36C, KIAA1958, TDRP, PTAR1, FRMD3, RP11-562I5.1, ADAM22, PHF14, UROC1, NXPE3, TCF12, SDK1, TOMM20, WDR27,
ADAM21, ELOVL5, CRIP2, TUBB3, CRABP1, HERC2P9, ARHGAP32, SACS, ZNF292, ZFYVE9, RPRM, H3C2, PHGDH, ROCK2, RP11-134N8.2, SMAD4, SORCS2, BEX1, HPS4, UCHL1, SPTBN1, NPY5R, CEP97, FMN2, USP48,
PCDH8, KDM5B, LAPTM4B, UNCX, C2CD4C, OLA1, MINAR1, RCBTB1, GFI1, SETD5, OBSCN, CDKN1B, PCYT1B, GABRQ, DRP2, HLTF, TMOD2, RNF144A, PLCB1, NSD3, ATCAY, GOLGA2P7, SGCE, TMEM63C, BEX2,
HACE1, TNKS, ADGRA3, BOD1L2, NSD2, KIF1A, OGA, MOXD1, TTC3, C14orf132, HERC1, FOXK1, C2orf80, GPSM2, CELSR3, SCD, ESPN, ALPK2, STMN3, DLG5, ZNF423, TUSC3, ARHGAP35, ZKSCAN1, PDCD6IPP2,
APBA2, PAX3, TSPAN11, CADM4, PPIG, CHD3, ZMYM3, DAB2IP, AMOTL1, AKAP9, CLIP3, GOLGA6L9, ATRX, CNTNAP2, ARHGAP33, NLGN2, SALL2, PCDHB2, KCTD15, SH3BP4, PIP4K2B, TLN2, TMEM132B, PSRC1, MID1,
MYO5B, SORBS2, GLI2, NAV2, SMC3, JAM3, HNRNPDP2, PNMA8A, DOK4, MAPK8IP1, COPS2, OARD1, RBM6, NRCAM, TMEFF2, STK39, MAGED4, SOCS7, TSPYL4, P3H4, ANKMY2, RAB27B, CANX, UBN2, RAB11FIP3,
ZCCHC12, SHC2, DTX3, POU3F3, PCSK1N, EN2, HNRNPA3P6, DCLK1, TAFA5, BRSK1, CDH4, TEAD2, LYPD1, SUCO, B4GALNT4, APLP1, ARK2C, ATAT1, DDR1, MST1, PHF21B, RFX7, MLLT11, DRAXIN, C2orf72,
CPNE4, SOX2, NGRN, PLXNB1, SLC25A51P3, PLXNA2, KAZN, ZHX3, ST6GALNAC3, GNG3, SERBP1, ZNF664, IGF1R, DPYSL4, DBN1, SCN8A, SNAP25, LTBP4, HACD3, STAU2, KIF3C, PCDH17, WASF1, ERLIN1, TAC1,
SYT11, FAM184A, BMI1, MEIS3, KRT18P60, LZTS1, TBL1XR1, MATR3, SPTBN2, NOVA2, MYO16, GPRASP2, ADCYAP1, SV2A, ADGRB2, SRGAP3, FAM167A, CNIH2, NCKAP1, MAL2, CRMP1, TPR, CPLX2, VANGL2, CMTM4,
BCL9, GPRC5B, GRIP1, CUL4B, MAST1, CELSR2, APBB1, FBXL7, CACHD1, NKAIN1, DNER, FRRS1L, NLGN4X, TCEAL7, TENM4, PCDH10, SEMA6D, ZNF74, FSTL5, ABCA3, TRO, DIP2C, CACNG7, ITGB4, MEX3A
